DCAF15
Homo sapiens, Enrichr library BioPlex 2017

Set type: proteins that physically interact with the named protein or belong to its complex
Resource: http://bioplex.hms.harvard.edu/

Genes (11):
- RMI1 (RecQ mediated genome instability 1)
- ZEB1 (zinc finger E-box binding homeobox 1)
- STIL (STIL centriolar assembly protein)
- ARNT (aryl hydrocarbon receptor nuclear translocator)
- TJP2 (tight junction protein 2)
- DSTYK (dual serine/threonine and tyrosine protein kinase)
- BCOR (BCL6 corepressor)
- RUFY3 (RUN and FYVE domain containing 3)
- LMBRD2 (LMBR1 domain containing 2)
- UGP2 (UDP-glucose pyrophosphorylase 2)
- SPINK2 (serine peptidase inhibitor Kazal type 2)
